Organism: Homo sapiens
Source: GTRD 20.06 (part 1 of 9)
Method: at least one ChIP-seq meta-cluster of the factor in the promoter, -1000 to +100 bp from the transcription start site

Bound genes (24359):
5S_rRNA, A1BG, A1BG-AS1, A1CF, A2M, A2M-AS1, A2ML1, AAAS, AACS, AACSP1, AADAC, AADACP1, AADAT, AAGAB, AAK1, AAMDC, AAMP, AANAT, AAR2, AARS2, AARSD1, AASDH, AASDHPPT, AASS, AATBC,
AATF, ABALON, ABAT, ABCA1, ABCA10, ABCA11P, ABCA15P, ABCA17P, ABCA2, ABCA3, ABCA4, ABCA5, ABCA6, ABCA7, ABCA8, ABCA9, ABCA9-AS1, ABCB1, ABCB10, ABCB11, ABCB4, ABCB6, ABCB7, ABCB8, ABCB9,
ABCC1, ABCC10, ABCC11, ABCC12, ABCC13, ABCC2, ABCC3, ABCC4, ABCC5, ABCC6P1, ABCC6P2, ABCC8, ABCC9, ABCD1, ABCD2, ABCD3, ABCD4, ABCE1, ABCF1, ABCF2, ABCF3, ABCG1, ABCG2, ABCG4, ABCG5,
ABCG8, ABHD1, ABHD10, ABHD11, ABHD12, ABHD13, ABHD14A, ABHD14A-ACY1, ABHD14B, ABHD15, ABHD16A, ABHD16B, ABHD17A, ABHD17B, ABHD18, ABHD2, ABHD3, ABHD4, ABHD5, ABHD6, ABHD8, ABI1, ABI2, ABI3, ABI3BP,
ABITRAM, ABL1, ABL2, ABLIM1, ABLIM2, ABLIM3, ABO, ABR, ABRACL, ABRAXAS1, ABRAXAS2, ABT1, ABTB1, ABTB2, ABTB3, AC000035.1, AC000067.1, AC000372.1, AC000403.1, AC002064.2, AC002091.1, AC002094.4, AC002128.2, AC002310.2, AC002310.4,
AC002456.1, AC002470.1, AC002472.1, AC002480.1, AC002480.4, AC002511.1, AC002553.1, AC003092.1, AC003101.2, AC003102.1, AC003688.2, AC003965.2, AC003986.1, AC003991.1, AC004053.1, AC004069.1, AC004156.1, AC004160.1, AC004233.1, AC004233.2, AC004241.4, AC004466.2, AC004471.1, AC004477.3, AC004528.1,
AC004597.1, AC004637.1, AC004672.2, AC004771.3, AC004771.4, AC004801.3, AC004803.1, AC004825.2, AC004828.1, AC004839.2, AC004877.1, AC004895.1, AC004908.2, AC004917.1, AC004918.4, AC005013.1, AC005041.3, AC005162.2, AC005224.1, AC005225.2, AC005229.4, AC005253.1, AC005256.1, AC005262.2, AC005277.1,
AC005280.1, AC005288.1, AC005304.1, AC005323.1, AC005324.5, AC005329.2, AC005332.1, AC005332.4, AC005339.1, AC005342.1, AC005342.2, AC005355.1, AC005381.1, AC005486.1, AC005519.1, AC005520.5, AC005523.1, AC005529.1, AC005537.1, AC005540.1, AC005544.1, AC005544.2, AC005586.2, AC005597.1, AC005606.2,
AC005609.2, AC005609.4, AC005609.5, AC005614.1, AC005616.1, AC005618.2, AC005632.3, AC005696.1, AC005696.2, AC005703.1, AC005703.4, AC005726.1, AC005736.2, AC005740.4, AC005746.2, AC005753.1, AC005757.1, AC005759.1, AC005779.1, AC005779.2, AC005785.1, AC005786.2, AC005828.4, AC005837.4, AC005856.1,
AC005908.2, AC005920.1, AC005920.4, AC005921.2, AC005962.1, AC005972.1, AC005972.3, AC006003.1, AC006026.3, AC006027.1, AC006037.1, AC006058.3, AC006076.1, AC006111.1, AC006111.2, AC006115.1, AC006116.9, AC006157.1, AC006159.2, AC006213.2, AC006238.1, AC006272.1, AC006299.1, AC006435.1, AC006449.6,
AC006450.2, AC006483.2, AC006487.2, AC006946.3, AC006960.3, AC007014.2, AC007029.1, AC007036.1, AC007100.1, AC007114.2, AC007193.1, AC007221.1, AC007223.1, AC007250.1, AC007292.2, AC007349.1, AC007375.3, AC007384.1, AC007403.1, AC007405.2, AC007423.1, AC007491.1, AC007493.2, AC007552.2, AC007563.2,
AC007566.1, AC007601.2, AC007610.2, AC007637.1, AC007638.1, AC007655.1, AC007656.2, AC007663.3, AC007679.1, AC007686.3, AC007728.3, AC007834.1, AC007878.1, AC007879.3, AC007879.4, AC007881.2, AC007881.3, AC007922.3, AC007950.1, AC007950.2, AC007991.2, AC007991.3, AC007993.2, AC007996.1, AC008033.3,
AC008060.2, AC008060.4, AC008063.2, AC008067.1, AC008080.2, AC008083.3, AC008115.1, AC008121.2, AC008147.1, AC008149.1, AC008164.1, AC008250.2, AC008264.2, AC008403.3, AC008406.3, AC008434.1, AC008438.2, AC008440.3, AC008443.4, AC008494.3, AC008507.2, AC008543.5, AC008555.3, AC008567.2, AC008569.1,
AC008572.1, AC008592.2, AC008608.2, AC008622.2, AC008635.1, AC008655.1, AC008667.1, AC008667.3, AC008669.1, AC008676.1, AC008686.1, AC008703.1, AC008705.2, AC008734.2, AC008735.1, AC008735.2, AC008735.4, AC008736.2, AC008738.1, AC008738.5, AC008738.6, AC008738.7, AC008750.5, AC008760.2, AC008763.1,
AC008764.6, AC008808.1, AC008825.1, AC008840.1, AC008875.1, AC008878.4, AC008895.1, AC008897.2, AC008897.3, AC009041.1, AC009041.3, AC009041.4, AC009061.1, AC009063.1, AC009063.3, AC009065.7, AC009086.2, AC009087.1, AC009088.1, AC009088.2, AC009088.3, AC009093.2, AC009093.4, AC009093.6, AC009097.3,
AC009097.4, AC009102.2, AC009118.2, AC009119.2, AC009126.1, AC009127.1, AC009133.2, AC009133.3, AC009133.4, AC009148.1, AC009152.1, AC009163.7, AC009166.1, AC009229.3, AC009248.2, AC009269.5, AC009292.2, AC009309.1, AC009403.2, AC009407.1, AC009487.1, AC009487.3, AC009495.3, AC009505.1, AC009509.2,
AC009511.2, AC009560.1, AC009570.1, AC009630.2, AC009630.3, AC009720.1, AC009779.5, AC009804.2, AC009806.1, AC009812.1, AC009831.1, AC009902.3, AC009950.1, AC009955.2, AC009955.3, AC009961.1, AC010139.1, AC010145.1, AC010163.1, AC010185.1, AC010198.1, AC010201.1, AC010201.2, AC010205.1, AC010223.1,
AC010247.2, AC010271.2, AC010280.1, AC010319.3, AC010319.5, AC010320.3, AC010325.2, AC010326.3, AC010327.5, AC010333.3, AC010335.1, AC010336.1, AC010336.2, AC010451.3, AC010463.3, AC010487.3, AC010504.1, AC010525.1, AC010542.5, AC010547.2, AC010618.2, AC010632.1, AC010654.1, AC010735.2, AC010745.4,
AC010761.2, AC010761.4, AC010761.5, AC010761.6, AC010768.2, AC010883.1, AC010907.2, AC010969.1, AC010969.2, AC010973.2, AC010974.1, AC010976.1, AC010980.1, AC010997.2, AC010997.3, AC011257.1, AC011337.1, AC011352.1, AC011352.3, AC011374.1, AC011445.2, AC011450.1, AC011455.1, AC011461.1, AC011462.2,
AC011466.1, AC011468.5, AC011474.2, AC011479.3, AC011481.1, AC011495.3, AC011498.1, AC011498.3, AC011510.1, AC011586.1, AC011611.2, AC011676.4, AC011726.3, AC011731.1, AC011747.2, AC011815.1, AC011816.2, AC011840.3, AC011891.2, AC011899.3, AC011939.2, AC012070.1, AC012150.1, AC012150.2, AC012184.1,
AC012291.2, AC012307.1, AC012313.7, AC012313.9, AC012317.1, AC012358.3, AC012366.1, AC012368.1, AC012368.2, AC012409.1, AC012485.1, AC012506.2, AC012508.1, AC012508.2, AC012555.2, AC012615.1, AC012615.4, AC012668.2, AC012676.3, AC013356.2, AC013356.3, AC013394.1, AC013437.1, AC013451.2, AC013472.3,
AC013546.1, AC013549.3, AC013565.3, AC013726.1, AC015468.3, AC015563.2, AC015631.1, AC015660.2, AC015660.3, AC015712.1, AC015726.1, AC015726.2, AC015795.1, AC015802.4, AC015802.5, AC015813.1, AC015813.4, AC015819.1, AC015819.2, AC015845.2, AC015849.2, AC015871.4, AC015911.2, AC015912.3, AC015917.2,
AC015936.2, AC015967.1, AC016027.1, AC016257.1, AC016396.2, AC016405.2, AC016526.4, AC016556.1, AC016722.3, AC016737.2, AC016738.1, AC016773.1, AC016831.1, AC016876.3, AC016949.1, AC017083.1, AC017100.1, AC017104.1, AC017104.3, AC017116.1, AC018521.2, AC018521.4, AC018521.6, AC018529.1, AC018552.2,
AC018552.3, AC018553.1, AC018553.2, AC018558.1, AC018558.2, AC018616.1, AC018653.1, AC018685.1, AC018716.1, AC018730.1, AC018731.1, AC018752.1, AC018755.1, AC018761.2, AC018761.3, AC018814.1, AC018926.2, AC019131.1, AC019254.1, AC019254.2, AC020558.1, AC020558.2, AC020559.1, AC020656.1, AC020656.2,
AC020658.5, AC020659.2, AC020718.1, AC020743.2, AC020765.2, AC020900.1, AC020910.5, AC020922.4, AC020928.2, AC020931.1, AC020978.4, AC020978.5, AC021016.3, AC021087.4, AC021134.1, AC021188.1, AC021422.1, AC021491.1, AC021534.1, AC021549.1, AC021594.2, AC022007.1, AC022034.3, AC022098.2, AC022113.1,
AC022144.1, AC022146.2, AC022154.1, AC022167.2, AC022182.1, AC022188.1, AC022201.2, AC022364.1, AC022447.2, AC022469.2, AC022509.3, AC022509.4, AC022511.1, AC022596.2, AC022613.2, AC022706.1, AC022726.2, AC022778.1, AC022784.3, AC022784.6, AC022915.3, AC022916.1, AC023043.4, AC023078.1, AC023137.1,
AC023200.1, AC023300.1, AC023449.2, AC023509.3, AC023790.2, AC023906.3, AC024267.6, AC024451.4, AC024575.1, AC024651.2, AC025048.1, AC025162.1, AC025165.4, AC025259.1, AC025262.1, AC025271.3, AC025280.1, AC025287.2, AC025287.3, AC025370.1, AC025437.3, AC025437.4, AC025442.1, AC025580.3, AC025766.1,
AC025810.1, AC025822.2, AC025857.2, AC026191.1, AC026202.2, AC026202.3, AC026316.3, AC026336.3, AC026368.1, AC026369.2, AC026401.1, AC026458.2, AC026461.3, AC026471.1, AC026471.3, AC026471.5, AC026691.1, AC026726.1, AC026803.2, AC026954.3, AC027031.2, AC027088.1, AC027277.1, AC027290.1, AC027307.1,
AC027335.1, AC027449.1, AC027601.3, AC027601.4, AC027644.3, AC027682.4, AC027682.5, AC027682.6, AC027688.2, AC027698.1, AC027801.1, AC034102.3, AC034102.6, AC034102.7, AC034114.2, AC034198.2, AC034206.1, AC040169.3, AC040174.1, AC040914.1, AC040934.1, AC044802.2, AC044839.2, AC044849.1, AC044873.1,
AC048341.2, AC051619.6, AC051619.8, AC051649.1, AC053503.4, AC053503.5, AC055716.3, AC055717.2, AC055811.3, AC055855.1, AC060234.3, AC061709.2, AC061961.1, AC062004.1, AC062015.1, AC063919.1, AC063944.3, AC063962.1, AC063976.1, AC063977.6, AC064801.1, AC064805.1, AC064807.2, AC064807.3, AC064834.1,
AC064853.1, AC067750.1, AC067817.1, AC067817.2, AC067852.3, AC067930.1, AC067930.3, AC067960.1, AC068014.1, AC068025.1, AC068189.1, AC068205.1, AC068205.2, AC068389.2, AC068418.1, AC068473.5, AC068580.1, AC068594.1, AC068675.1, AC068724.1, AC068790.6, AC068831.6, AC068888.2, AC068898.1, AC068898.2,
AC068987.2, AC069079.1, AC069120.1, AC069148.1, AC069185.1, AC069209.1, AC069213.1, AC069234.5, AC069285.2, AC069503.1, AC073046.1, AC073050.1, AC073094.1, AC073257.1, AC073263.2, AC073283.2, AC073314.1, AC073342.2, AC073343.2, AC073389.1, AC073508.3, AC073517.1, AC073530.1, AC073610.2, AC073655.1,
AC073655.2, AC073657.1, AC073842.1, AC073842.2, AC073896.3, AC073896.4, AC073957.1, AC073957.2, AC074031.1, AC074032.1, AC074044.1, AC074050.2, AC074099.1, AC074194.1, AC074212.1, AC074286.1, AC074327.1, AC074389.3, AC077690.1, AC078777.1, AC078789.1, AC078802.1, AC078828.1, AC078846.1, AC078850.2,
AC078852.1, AC078852.2, AC078880.1, AC078880.4, AC078883.2, AC078909.1, AC078929.1, AC079031.1, AC079075.1, AC079171.1, AC079174.1, AC079305.1, AC079305.3, AC079313.2, AC079336.1, AC079384.1, AC079411.1, AC079447.1, AC079598.1, AC079610.1, AC079766.1, AC079790.1, AC079834.2, AC079949.1, AC079949.2,
AC080013.5, AC080038.2, AC080188.1, AC083841.2, AC083841.3, AC083843.2, AC083862.2, AC083880.1, AC083900.1, AC084018.1, AC084018.2, AC084082.1, AC084125.1, AC084291.1, AC084346.1, AC084357.2, AC084398.2, AC084706.1, AC084781.2, AC084809.1, AC084864.1, AC084871.1, AC087164.1, AC087190.2, AC087222.1,
AC087239.1, AC087276.2, AC087289.2, AC087388.1, AC087392.5, AC087521.3, AC087623.1, AC087623.2, AC087623.3, AC087672.1, AC087741.1, AC087749.2, AC087752.3, AC090150.2, AC090164.3, AC090229.1, AC090260.1, AC090360.1, AC090398.1, AC090409.1, AC090527.3, AC090587.2, AC090589.3, AC090607.5, AC090617.1,
AC090617.3, AC090618.1, AC090630.1, AC090696.1, AC090772.1, AC090826.2, AC090844.2, AC090912.1, AC090948.2, AC091043.1, AC091045.1, AC091053.2, AC091133.3, AC091153.2, AC091153.4, AC091167.5, AC091173.1, AC091179.1, AC091180.5, AC091212.1, AC091271.1, AC091493.1, AC091564.2, AC091564.6, AC091588.1,
AC091705.1, AC091729.2, AC091820.2, AC091962.1, AC091965.1, AC091979.2, AC092059.1, AC092068.1, AC092117.1, AC092118.2, AC092119.2, AC092120.1, AC092127.1, AC092140.1, AC092155.1, AC092171.4, AC092265.1, AC092279.1, AC092295.1, AC092316.1, AC092354.1, AC092431.1, AC092435.1, AC092436.3, AC092468.1,
AC092535.4, AC092574.2, AC092590.1, AC092634.4, AC092674.1, AC092675.2, AC092687.1, AC092720.1, AC092756.1, AC092803.1, AC092807.2, AC092807.3, AC092920.1, AC092941.1, AC092941.2, AC092944.1, AC092953.2, AC093010.3, AC093152.1, AC093157.2, AC093248.1, AC093249.2, AC093424.1, AC093459.1, AC093484.2,
AC093503.1, AC093503.2, AC093512.1, AC093523.1, AC093620.1, AC093627.3, AC093725.2, AC093726.1, AC093732.1, AC093732.2, AC093734.1, AC093904.1, AC095057.2, AC096536.2, AC096649.1, AC096711.2, AC096736.1, AC096736.2, AC096745.2, AC096920.1, AC096992.2, AC097065.2, AC097358.2, AC097359.3, AC097372.1,
AC097372.2, AC097451.1, AC097532.2, AC097639.1, AC097641.2, AC098614.1, AC098828.2, AC098850.2, AC098934.4, AC099066.1, AC099313.1, AC099329.1, AC099343.2, AC099508.1, AC099509.2, AC099518.6, AC099524.1, AC099541.1, AC099567.1, AC099681.2, AC099684.3, AC099786.3, AC099811.5, AC100775.1, AC100778.1,
AC100778.2, AC100778.3, AC100791.3, AC100793.2, AC100830.2, AC100835.1, AC100843.1, AC100871.2, AC103591.3, AC103702.1, AC103724.3, AC103739.2, AC103740.2, AC103794.1, AC103925.1, AC103952.1, AC104002.3, AC104123.1, AC104184.1, AC104187.1, AC104316.2, AC104350.1, AC104365.3, AC104389.2, AC104389.5,
AC104457.2, AC104461.1, AC104506.1, AC104521.1, AC104534.1, AC104564.2, AC104640.1, AC104662.2, AC104695.3, AC104695.4, AC104758.5, AC104793.1, AC104794.3, AC104984.3, AC104985.1, AC105020.1, AC105020.5, AC105020.6, AC105105.1, AC105105.3, AC105137.2, AC105219.2, AC105345.1, AC105393.1, AC105393.2,
AC105429.1, AC105935.1, AC106028.2, AC106739.1, AC106789.1, AC106791.2, AC106798.1, AC106864.1, AC106871.1, AC106874.1, AC106875.2, AC106886.3, AC107072.1, AC107373.2, AC107884.2, AC108025.1, AC108058.1, AC108099.1, AC108102.1, AC108134.2, AC108134.3, AC108142.1, AC108462.1, AC108463.2, AC108488.1,
AC108488.2, AC108681.1, AC108751.4, AC108865.1, AC108868.2, AC109349.1, AC109454.2, AC110011.1, AC110058.1, AC110285.4, AC110285.5, AC110285.6, AC110769.1, AC110769.2, AC110921.1, AC111149.2, AC111182.1, AC112176.1, AC112219.2, AC112220.2, AC112236.2, AC112721.2, AC112907.1, AC112907.3, AC113133.1,
AC113194.1, AC113391.2, AC113398.2, AC113608.2, AC114271.1, AC114341.1, AC114401.1, AC114488.3, AC114489.1, AC114730.2, AC114803.1, AC114808.2, AC114956.1, AC114956.3, AC115618.1, AC116021.1, AC116025.2, AC116036.2, AC116351.2, AC116366.1, AC117383.1, AC117394.2, AC117473.1, AC117498.1, AC118553.1,
AC118754.2, AC118755.2, AC119396.1, AC119403.1, AC119427.1, AC120024.1, AC120498.8, AC120498.9, AC121333.1, AC121338.1, AC121338.2, AC121757.1, AC121761.2, AC121764.1, AC123595.1, AC123595.2, AC123912.2, AC124067.2, AC124067.4, AC124276.1, AC124283.1, AC124283.3, AC124798.1, AC124861.1, AC124944.1,
AC125494.1, AC125603.1, AC125603.3, AC125613.1, AC125807.2, AC126175.2, AC126177.3, AC126323.5, AC126696.1, AC126768.1, AC126768.2, AC126773.6, AC127002.2, AC127024.2, AC127024.6, AC127029.2, AC127496.2, AC127496.4, AC127496.5, AC127496.6, AC127521.1, AC127522.1, AC128687.2, AC128709.1, AC128709.3,
AC129492.2, AC129510.1, AC130343.2, AC130371.1, AC130650.1, AC131009.2, AC131159.1, AC131211.1, AC131212.1, AC131235.3, AC131934.1, AC132217.1, AC132872.1, AC132872.2, AC132938.1, AC133065.1, AC133539.1, AC133550.3, AC133552.5, AC133634.1, AC133919.1, AC133919.2, AC133961.1, AC134043.2, AC134312.2,
AC134312.3, AC134312.4, AC134312.6, AC134349.1, AC134682.1, AC134772.1, AC135048.2, AC135048.3, AC135050.1, AC135050.3, AC135050.5, AC135050.6, AC135178.2, AC135178.4, AC135279.4, AC135371.1, AC135782.2, AC135782.3, AC136475.5, AC136475.7, AC136475.9, AC136618.1, AC137590.2, AC137630.2, AC137630.3,
AC137834.2, AC137932.3, AC137936.1, AC138123.1, AC138207.4, AC138230.1, AC138466.1, AC138761.2, AC138761.4, AC138811.1, AC139149.1, AC139493.2, AC139530.1, AC139712.3, AC139887.4, AC142472.1, AC144450.1, AC144831.1, AC144836.1, AC145124.1, AC145207.2, AC145207.7, AC145285.2, AC145285.3, AC145285.6,
AC147067.1, AC211433.2, AC211476.2, AC231533.1, AC233280.1, AC233702.9, AC233992.1, AC233992.3, AC239800.2, AC239803.1, AC241644.2, AC241644.3, AC242426.2, AC242426.3, AC243547.2, AC243571.2, AC243585.2, AC243773.1, AC243960.1, AC244034.2, AC244250.1, AC244517.11, AC244517.4, AC245014.1, AC245014.3,
AC245041.2, AC245052.1, AC245140.2, AC245164.1, AC245884.10, AC246787.2, AC254629.1, AC254633.1, ACAA1, ACAA2, ACACA, ACACB, ACAD10, ACAD11, ACAD8, ACAD9, ACADL, ACADM, ACADS, ACADSB, ACADVL, ACAN, ACAP1, ACAP2, ACAP3,
ACAT1, ACAT2, ACBD3, ACBD4, ACBD5, ACBD7, ACCS, ACD, ACE, ACE2, ACE2-DT, ACER2, ACER3, ACHE, ACIN1, ACKR2, ACKR3, ACKR5, ACLY, ACMSD, ACO1, ACO2, ACOT1, ACOT11, ACOT12,
ACOT13, ACOT2, ACOT4, ACOT6, ACOT7, ACOT8, ACOT9, ACOX1, ACOX2, ACOX3, ACP1, ACP2, ACP3, ACP4, ACP5, ACP6, ACP7, ACRBP, ACRP1, ACSBG1, ACSBG2, ACSF2, ACSF3, ACSL1, ACSL3,
ACSL4, ACSL5, ACSL6, ACSL6-AS1, ACSM1, ACSM2A, ACSM2B, ACSM3, ACSM5, ACSM6, ACSS1, ACSS2, ACSS3, ACTA2, ACTB, ACTG1, ACTG1P23, ACTG1P24, ACTG1P25, ACTL6A, ACTL6B, ACTL8, ACTL9, ACTMAP, ACTN1,
ACTN1-DT, ACTN3, ACTN4, ACTR10, ACTR1A, ACTR1B, ACTR2, ACTR3, ACTR3C, ACTR5, ACTR6, ACTR8, ACTRT3, ACVR1, ACVR1B, ACVR1C, ACVR2A, ACVR2B, ACVR2B-AS1, ACVRL1, ACY1, ACY3, ACYP1, ACYP2, AD000671.3,
ADA, ADA2, ADAD1, ADAD2, ADAD2-AS1, ADAM10, ADAM11, ADAM12, ADAM15, ADAM17, ADAM18, ADAM2, ADAM22, ADAM28, ADAM32, ADAM33, ADAM5, ADAM7-AS2, ADAM8, ADAM9, ADAMDEC1, ADAMTS10, ADAMTS12, ADAMTS13, ADAMTS14,
ADAMTS16, ADAMTS16-DT, ADAMTS17, ADAMTS18, ADAMTS2, ADAMTS20, ADAMTS3, ADAMTS4, ADAMTS5, ADAMTS6, ADAMTS7, ADAMTS7P1, ADAMTS7P3, ADAMTS7P4, ADAMTS8, ADAMTS9, ADAMTS9-AS1, ADAMTSL1, ADAMTSL2, ADAMTSL4, ADAMTSL5, ADAP1, ADAP2, ADAR, ADARB1,
ADARB2, ADAT1, ADAT2, ADAT3, ADCK1, ADCK2, ADCK5, ADCY1, ADCY10, ADCY10P1, ADCY3, ADCY4, ADCY5, ADCY6, ADCY6-DT, ADCY7, ADCY8, ADCY9, ADCYAP1, ADCYAP1R1, ADD1, ADD2, ADD3, ADD3-AS1, ADGB,
ADGB-DT, ADGRA1, ADGRA2, ADGRA3, ADGRA3P1, ADGRB1, ADGRB2, ADGRB3, ADGRD1, ADGRD2, ADGRE2, ADGRE5, ADGRF3, ADGRG1, ADGRG3, ADGRG5, ADGRG6, ADGRG7, ADGRL1, ADGRL1-AS1, ADGRL2, ADGRL3, ADGRL4, ADGRV1, ADH1A,
ADH1B, ADH1C, ADH4, ADH5, ADH5P3, ADH6, ADHFE1, ADI1, ADIPOQ, ADIPOR1, ADIPOR2, ADIRF, ADISSP, ADK, ADM, ADM5, ADNP, ADNP2, ADO, ADORA1, ADORA2A, ADORA2A-AS1, ADORA2B, ADORA3, ADPGK,
ADPGK-AS1, ADPRH, ADPRHL1, ADPRM, ADPRS, ADRA1A, ADRA1B, ADRA1D, ADRA2A, ADRA2B, ADRA2C, ADRM1, ADSL, ADSS1, ADSS2, ADTRP, AEBP1, AEBP2, AEN, AF038458.2, AF067845.1, AF067845.5, AF106564.1, AF111167.1, AF111169.2,
AF124730.1, AF127577.3, AF129075.2, AF129408.1, AF131215.5, AF131216.4, AF213884.3, AF233439.2, AFAP1, AFAP1L1, AFAP1L2, AFDN, AFF1, AFF2, AFF3, AFF4, AFF4-DT, AFG1L, AFG2A, AFG2B, AFG3L1P, AFG3L2, AFM, AFMID, AFP,
AFTPH, AGA, AGAP1, AGAP1-IT1, AGAP2, AGAP2-AS1, AGAP3, AGBL1, AGBL2, AGBL3, AGBL5, AGBL5-AS1, AGER, AGFG1, AGFG2, AGGF1, AGK, AGK-DT, AGL, AGMAT, AGMO, AGO1, AGO2, AGO3, AGO4,
AGPAT1, AGPAT2, AGPAT3, AGPAT4, AGPAT4-IT1, AGPAT5, AGPS, AGPS-DT, AGRN, AGRP, AGT, AGTPBP1, AGTR1, AGTRAP, AGXT, AGXT2, AHCTF1, AHCY, AHCYL1, AHCYL2, AHCYP4, AHDC1, AHI1, AHI1-DT, AHNAK,
AHNAK2, AHR, AHRR, AHSA1, AHSA2P, AHSG, AIDA, AIF1, AIF1L, AIFM1, AIFM2, AIFM3, AIG1, AIM2, AIMP1, AIMP2, AIP, AIPL1, AIRE, AIRIM, AJ003147.1, AJ003147.2, AJ006995.1, AJ009632.2, AJ239318.1,
AJ239328.1, AJUBA, AK1, AK2, AK3, AK4, AK5, AK6, AK7, AK9, AKAIN1, AKAP1, AKAP1-DT, AKAP10, AKAP11, AKAP12, AKAP13, AKAP17A, AKAP19, AKAP2, AKAP3, AKAP5, AKAP6, AKAP7, AKAP8,
AKAP8L, AKAP9, AKIP1, AKIRIN1, AKIRIN2, AKNA, AKNAD1, AKR1A1, AKR1B1, AKR1B10, AKR1B15, AKR1C2, AKR1C3, AKR1C4, AKR1C8, AKR1D1, AKR1E2, AKR7A2, AKR7L, AKT1, AKT1S1, AKT2, AKT3, AKTIP, AL008635.1,
AL008718.2, AL009181.1, AL020994.1, AL020996.1, AL020996.3, AL020997.2, AL021408.1, AL021578.1, AL021707.3, AL021707.5, AL021707.8, AL021878.2, AL022157.1, AL022313.2, AL022315.1, AL022318.1, AL022322.1, AL022323.3, AL022328.1, AL023693.1, AL023803.3, AL023806.1, AL023881.1, AL031008.1, AL031123.2,
AL031274.1, AL031275.1, AL031283.3, AL031432.3, AL031587.4, AL031593.1, AL031600.2, AL031600.3, AL031651.1, AL031665.2, AL031705.1, AL031709.1, AL031710.2, AL031714.1, AL031768.1, AL031772.1, AL031848.1, AL031848.2, AL033528.2, AL034349.1, AL034374.1, AL034376.2, AL034428.1, AL034548.1, AL034550.1,
AL035071.2, AL035250.2, AL035404.2, AL035416.1, AL035420.3, AL035427.1, AL035458.2, AL035701.1, AL049536.1, AL049569.1, AL049597.2, AL049748.1, AL049775.2, AL049780.2, AL049794.2, AL049796.1, AL049840.4, AL049870.3, AL049874.3, AL050320.1, AL050343.2, AL050403.2, AL078581.4, AL078587.1, AL078645.1,
AL080248.1, AL080276.2, AL080313.1, AL080317.1, AL096828.1, AL109614.1, AL109659.2, AL109741.3, AL109811.1, AL109811.4, AL109837.2, AL109933.1, AL109945.1, AL110292.1, AL117332.1, AL117335.1, AL117348.1, AL117378.2, AL117379.1, AL118505.1, AL118522.1, AL118558.3, AL121578.3, AL121672.1, AL121672.3,
AL121761.1, AL121790.2, AL121820.2, AL121829.2, AL121845.4, AL121885.1, AL121890.3, AL121894.2, AL121906.1, AL121970.1, AL121985.1, AL122034.1, AL132642.1, AL132655.3, AL132711.1, AL132712.1, AL132801.1, AL132855.1, AL132857.1, AL133163.3, AL133216.1, AL133240.1, AL133255.1, AL133260.2, AL133299.1,
AL133304.2, AL133330.1, AL133342.1, AL133343.1, AL133346.1, AL133387.1, AL133396.2, AL133410.1, AL133481.1, AL133492.1, AL133499.1, AL133520.1, AL135818.2, AL135902.2, AL135905.1, AL135923.1, AL135936.1, AL135960.1, AL135999.3, AL136090.1, AL136131.2, AL136131.3, AL136141.1, AL136172.1, AL136181.1,
AL136295.2, AL136298.1, AL136301.1, AL136307.1, AL136309.4, AL136360.2, AL136361.1, AL136376.1, AL136982.7, AL136987.1, AL137026.1, AL137060.3, AL137071.1, AL137078.1, AL137244.1, AL137246.2, AL137784.2, AL137798.1, AL137802.2, AL137856.1, AL138760.1, AL138762.1, AL138767.1, AL138831.1, AL138831.2,
AL138885.2, AL138895.1, AL138899.1, AL138918.1, AL138966.2, AL138995.1, AL139035.1, AL139099.1, AL139099.4, AL139120.1, AL139123.1, AL139124.1, AL139130.1, AL139230.1, AL139237.1, AL139246.1, AL139246.4, AL139288.1, AL139317.1, AL139348.1, AL139383.1, AL139384.2, AL139412.1, AL139807.1, AL157371.1,
AL157392.3, AL157400.3, AL157400.5, AL157762.1, AL157813.1, AL157832.1, AL157832.2, AL157871.6, AL157888.1, AL157937.1, AL157938.2, AL158071.4, AL158071.5, AL158151.3, AL158152.2, AL158211.3, AL158817.1, AL158832.1, AL158835.2, AL160035.1, AL160291.1, AL160313.1, AL160408.2, AL160408.3, AL160408.4,
AL160411.1, AL161421.1, AL161640.1, AL161645.1, AL161668.1, AL161668.4, AL161669.1, AL161669.3, AL161729.2, AL161747.2, AL161756.1, AL161772.1, AL161891.1, AL161937.1, AL161938.1, AL162171.1, AL162231.2, AL162258.2, AL162274.1, AL162274.2, AL162311.3, AL162412.1, AL162424.1, AL162430.2, AL162591.2,
AL162595.2, AL163953.1, AL352984.1, AL353604.1, AL353689.2, AL353708.1, AL353708.3, AL353732.1, AL353740.1, AL353771.1, AL353801.1, AL353801.3, AL353803.4, AL353803.5, AL354707.1, AL354811.1, AL354813.1, AL354836.1, AL354861.3, AL354892.1, AL354892.2, AL354919.2, AL355001.2, AL355075.1, AL355075.4,
AL355076.2, AL355112.1, AL355297.2, AL355303.1, AL355310.3, AL355472.2, AL355472.3, AL355482.2, AL355803.1, AL356017.1, AL356019.1, AL356218.1, AL356309.1, AL356309.2, AL356310.1, AL356414.1, AL356441.1, AL356481.3, AL356488.2, AL356489.1, AL356652.1, AL356859.1, AL357033.3, AL357054.3, AL357078.1,
AL357140.2, AL357314.1, AL357500.1, AL358072.1, AL358115.1, AL358176.4, AL358472.4, AL358473.1, AL358613.2, AL358779.1, AL358790.1, AL358933.1, AL359182.1, AL359232.1, AL359237.1, AL359258.2, AL359317.1, AL359397.1, AL359636.1, AL359649.1, AL359706.1, AL359710.1, AL359711.2, AL359764.1, AL359851.1,
AL359878.1, AL359880.1, AL359915.1, AL359979.1, AL360012.1, AL360157.1, AL360181.1, AL360268.1, AL360268.2, AL360270.3, AL365295.1, AL365330.1, AL365356.3, AL365356.4, AL365361.1, AL365436.2, AL390066.1, AL390195.1, AL390294.1, AL390718.1, AL390719.2, AL390816.1, AL390816.2, AL390860.1, AL390866.1,
AL390961.1, AL391069.3, AL391095.1, AL391262.1, AL391863.2, AL391869.1, AL392046.1, AL392089.1, AL392172.1, AL442125.2, AL442128.2, AL445190.1, AL445223.1, AL445237.1, AL445248.1, AL445288.1, AL445423.1, AL445490.1, AL445645.1, AL445685.1, AL449266.1, AL449423.1, AL450306.1, AL450344.3, AL450468.2,
AL450990.1, AL451007.2, AL451042.1, AL451085.1, AL499627.1, AL512288.1, AL512380.2, AL512506.1, AL512598.1, AL512604.3, AL512625.2, AL512791.1, AL513122.2, AL513165.1, AL513190.1, AL513211.1, AL513314.1, AL513320.1, AL513324.1, AL513327.1, AL513412.1, AL513523.3, AL513523.4, AL583722.1, AL583722.2,
AL583722.4, AL589739.1, AL589745.2, AL589990.1, AL590133.1, AL590302.1, AL590302.2, AL590483.1, AL590483.2, AL590644.1, AL590666.1, AL590666.3, AL590705.1, AL590714.1, AL590787.1, AL590867.1, AL591222.1, AL591845.1, AL591895.1, AL592071.1, AL592146.1, AL592166.1, AL592295.4, AL592402.1, AL592424.1,
AL592431.1, AL592464.1, AL592464.2, AL592494.2, AL596094.1, AL596442.2, AL596451.1, AL603832.1, AL606468.1, AL606537.1, AL606970.1, AL606970.2, AL611929.1, AL627171.1, AL645608.1, AL645608.2, AL645608.5, AL645608.8, AL645939.4, AL645941.1, AL662791.1, AL662844.4, AL662884.1, AL662889.1, AL663074.1,
AL669970.2, AL691403.2, AL691432.2, AL691459.1, AL691482.3, AL731566.3, AL731577.2, AL732292.2, AL732314.4, AL732314.6, AL732437.1, AL807740.1, AL807752.5, AL807757.2, AL807761.3, AL844908.2, AL928654.2, AL928921.1, ALAD, ALAS1, ALB, ALCAM, ALDH16A1, ALDH1A1, ALDH1A2,
ALDH1A3, ALDH1B1, ALDH1L1, ALDH1L1-AS1, ALDH1L1-AS2, ALDH1L2, ALDH2, ALDH3A1, ALDH3A2, ALDH3B1, ALDH3B2, ALDH4A1, ALDH5A1, ALDH6A1, ALDH7A1, ALDH8A1, ALDH9A1, ALDOA, ALDOB, ALDOC, ALG1, ALG10, ALG10B, ALG11, ALG12,
ALG13, ALG14, ALG1L10P, ALG1L1P, ALG1L2, ALG1L9P, ALG2, ALG3, ALG5, ALG6, ALG8, ALG9, ALK, ALKAL2, ALKBH1, ALKBH2, ALKBH3, ALKBH3-AS1, ALKBH4, ALKBH5, ALKBH6, ALKBH7, ALKBH8, ALMS1, ALOX12B,
ALOX15, ALOX5, ALOX5AP, ALOXE3, ALPK1, ALPK2, ALPL, ALS2, ALS2CL, ALX1, ALX4, ALYREF, AMACR, AMANZI, AMBP, AMBRA1, AMD1, AMDHD1, AMDHD2, AMER1, AMER3, AMFR, AMIGO1, AMIGO2, AMIGO3,
AMMECR1, AMMECR1L, AMN, AMN1, AMN1-AS1, AMOTL1, AMOTL2, AMPD2, AMPD3, AMT, AMZ1, AMZ2, AMZ2P1, ANAPC1, ANAPC10, ANAPC11, ANAPC13, ANAPC15, ANAPC16, ANAPC2, ANAPC4, ANAPC5, ANAPC7, ANG, ANGEL1,
ANGEL2, ANGPT1, ANGPTL1, ANGPTL2, ANGPTL3, ANGPTL4, ANGPTL6, ANGPTL8, ANK1, ANK2, ANK3, ANKAR, ANKDD1B, ANKEF1, ANKFY1, ANKH, ANKHD1, ANKHD1-DT, ANKHD1-EIF4EBP3, ANKIB1, ANKLE1, ANKLE2, ANKMY1, ANKMY2, ANKRA2,
ANKRD1, ANKRD10, ANKRD11, ANKRD11-AS2, ANKRD12, ANKRD13A, ANKRD13B, ANKRD13C, ANKRD13C-DT, ANKRD13D, ANKRD16, ANKRD17, ANKRD17-DT, ANKRD18B, ANKRD18EP, ANKRD19P, ANKRD2, ANKRD20A11P, ANKRD20A5P, ANKRD20A8P, ANKRD22, ANKRD23, ANKRD24, ANKRD26, ANKRD27,
ANKRD28, ANKRD29, ANKRD30A, ANKRD30BL, ANKRD31, ANKRD33, ANKRD33B, ANKRD33BP1, ANKRD34A, ANKRD34C, ANKRD35, ANKRD36, ANKRD36B, ANKRD36BP2, ANKRD36C, ANKRD37, ANKRD39, ANKRD40, ANKRD40CL, ANKRD42, ANKRD42-DT, ANKRD44, ANKRD46, ANKRD49, ANKRD50,
ANKRD52, ANKRD53, ANKRD54, ANKRD55, ANKRD55-AS1, ANKRD6, ANKRD62, ANKRD63, ANKRD65, ANKRD7, ANKRD9, ANKS1A, ANKS1B, ANKS3, ANKS4B, ANKS6, ANKZF1, ANLN, ANO1, ANO10, ANO2, ANO3, ANO4, ANO6, ANO7,
ANO8, ANO9, ANP32A, ANP32B, ANP32E, ANPEP, ANTKMT, ANTXR1, ANTXR2, ANTXRL, ANXA10, ANXA11, ANXA2, ANXA2R, ANXA2R-AS1, ANXA3, ANXA4, ANXA5, ANXA6, ANXA7, ANXA8, ANXA9, AOAH, AOC1, AOC3,
AOC4P, AOPEP, AOX1, AOX2P, AP000282.1, AP000347.2, AP000350.5, AP000355.1, AP000431.2, AP000439.3, AP000462.1, AP000553.2, AP000640.1, AP000692.2, AP000697.1, AP000721.2, AP000722.1, AP000757.2, AP000769.2, AP000781.1, AP000821.1, AP000864.1, AP000879.2, AP000892.1, AP000894.3

Factor: RXRA (retinoid X receptor alpha)
